RNA polymerase II cis-regulatory region sequence-specific DNA binding, bending
Mus musculus, Gene Ontology annotations

Binding to a specific upstream regulatory DNA sequence (transcription factor recognition sequence or binding site) located in cis relative to the transcription start site (i.e., on the same strand of DNA) of a gene transcribed by RNA polymerase II, and distorting the original structure of DNA, typically a straight helix, into a bend, or increasing the bend if the original structure was intrinsically bent due to its sequence.

Identifier: GO:0044377
Parent terms: is a RNA polymerase II cis-regulatory region sequence-specific DNA binding; is a sequence-specific DNA binding, bending
Aspect: molecular function
Evidence codes: ISO sequence orthology

Genes annotated directly (1):
- Cebpg (CCAAT/enhancer binding protein gamma): enables, ISO
